Relations of Homo sapiens TSPAN9 in MSigDB transcription factor motif sets, through Pathway Commons

TSPAN9 has its expression controlled by FOXO4; MYOD1; POU6F1; RUNX1; TEAD1.